# attachment of meiotic spindle microtubules to kinetochore

Organism: Homo sapiens
Source: Gene Ontology annotations
Aspect: biological process
Evidence codes: IEA electronic annotation; ISS sequence or structural similarity

The cellular process in which spindle microtubules become physically associated with the proteins making up the kinetochore complex in meiosis.

Genes annotated directly (1):
- KNL1 (kinetochore scaffold 1): involved in, ISS; IEA

Identifier: GO:0051316
Synonyms: attachment of spindle microtubules to meiotic chromosome
Parent terms: is a attachment of spindle microtubules to kinetochore; is a meiotic cell cycle process; part of meiotic metaphase chromosome alignment
